Organism: Mus musculus
Source: Alliance of Genome Resources curated wild-type expression
Aspect: anatomical structure

Genes expressed here (1):
- Htr2c (5-hydroxytryptamine (serotonin) receptor 2C): (TS19, immunohistochemistry) PMID:10978843

Structure: myelencephalon alar plate mantle layer
Identifier: EMAPA:17085
Parent terms: part of myelencephalon alar plate
